# positive regulation of iron ion import across plasma membrane (GO:1904440)

Organism: Mus musculus
Source: miEAA, GO Annotations indirect mature

microRNAs (2):
mmu-miR-125a-5p, mmu-miR-146a-5p
